# regulation of DNA damage checkpoint (GO:2000001)

Organism: Danio rerio
Source: FishEnrichr library GO Biological Process GeneRIF Predicted zscore
Set type: genes predicted for the term from their co-expression with genes already linked to it

Genes (122):
- akap12b (A-kinase anchoring protein 12b)
- anln (anillin, actin binding protein)
- apela (apelin receptor early endogenous ligand)
- asb11 (ankyrin repeat and SOCS box containing 11)
- aspm (assembly factor for spindle microtubules)
- aurka (aurora kinase A)
- avd (avidin)
- axin1 (axin 1)
- bmp2b (bone morphogenetic protein 2b)
- brd2a (bromodomain containing 2a)
- ccnd1 (cyclin D1)
- ccne1 (cyclin E1)
- cdc25b (cell division cycle 25B)
- cdh1 (cadherin 1, type 1, E-cadherin (epithelial))
- cdk2 (cyclin dependent kinase 2)
- cdk9 (cyclin dependent kinase 9)
- cenpw (centromere protein W)
- cfdp1 (chromatin remodeling protein CFDP1)
- chd7 (chromodomain helicase DNA binding protein 7)
- chd8 (chromodomain helicase DNA binding protein 8)
- cnot8 (CCR4-NOT transcription complex, subunit 8)
- ctcf (CCCTC-binding factor (zinc finger protein))
- ctnna1 (catenin alpha 1)
- ctnnb2 (catenin, beta 2)
- cxcr4a (C-X-C motif chemokine receptor 4a)
- cyp11a1.1 (cytochrome P450 family 11 subfamily A member 1, tandem duplicate 1)
- ddx27 (DEAD-box helicase 27)
- ddx39ab (DExD-box helicase 39Ab)
- desi2 (desumoylating isopeptidase 2)
- dhx16 (DEAH-box helicase 16)
- dkc1 (dyskerin pseudouridine synthase 1)
- dtl (denticleless E3 ubiquitin protein ligase adapter)
- dvl2 (dishevelled segment polarity protein 2)
- eif4ebp3l (eukaryotic translation initiation factor 4E binding protein 3, like)
- elavl1a (ELAV like RNA binding protein 1a)
- epb41l5 (erythrocyte membrane protein band 4.1 like 5)
- esco2 (establishment of sister chromatid cohesion N-acetyltransferase 2)
- etv4 (ETS variant transcription factor 4)
- ezh2 (enhancer of zeste 2 polycomb repressive complex 2 subunit)
- fbl (fibrillarin rRNA 2'-O-methyltransferase)
- fgfr1a (fibroblast growth factor receptor 1a)
- foxh1 (forkhead box H1)
- foxi1 (forkhead box i1)
- gdf3 (growth differentiation factor 3)
- gdf9 (growth differentiation factor 9)
- gna13b (G protein subunit alpha 13b)
- gspt1l (G1 to S phase transition 1, like)
- hcfc1a (host cell factor C1a)
- hdac1 (histone deacetylase 1)
- her5 (hairy-related 5)
- her7 (hairy and enhancer of split related-7)
- id1 (inhibitor of DNA binding 1, HLH protein)
- irag2 (inositol 1,4,5-triphosphate receptor associated 2)
- kri1 (KRI1 homolog)
- larp7 (La ribonucleoprotein 7, transcriptional regulator)
- lbr (lamin B receptor)
- mapk14a (mitogen-activated protein kinase 14a)
- med24 (mediator complex subunit 24)
- metap2b (methionyl aminopeptidase 2b)
- micall2a (mical-like 2a)
- mych (myelocytomatosis oncogene homolog)
- nanog (nanog homeobox)
- ncapd2 (non-SMC condensin I complex, subunit D2)
- ncaph (non-SMC condensin I complex, subunit H)
- nipblb (NIPBL cohesin loading factor b)
- nolc1 (nucleolar and coiled-body phosphoprotein 1)
- nucleolin (nucleolin multifunctional protein)
- nusap1 (nucleolar and spindle associated protein 1)
- orai1b (ORAI calcium release-activated calcium modulator 1b)
- pak4 (p21 protein (Cdc42/Rac)-activated kinase 4)
- panx1a (pannexin 1a)
- pcna (proliferating cell nuclear antigen)
- pip5k1aa (phosphatidylinositol-4-phosphate 5-kinase, type I, alpha, a)
- plrg1 (pleiotropic regulator 1)
- pou5f3 (POU domain, class 5, transcription factor 3)
- prim1 (DNA primase subunit 1)
- prmt6 (protein arginine methyltransferase 6)
- prpf8 (pre-mRNA processing factor 8)
- rac1a (Rac family small GTPase 1a)
- racgap1 (Rac GTPase activating protein 1)
- rad21a (RAD21 cohesin complex component a)
- rap1aa (RAP1A, member of RAS oncogene family a)
- rarab (retinoic acid receptor, alpha b)
- ror2 (receptor tyrosine kinase-like orphan receptor 2)
- ruvbl2 (RuvB-like AAA ATPase 2)
- ryk (receptor like tyrosine kinase)
- sae1 (SUMO1 activating enzyme subunit 1)
- sall4 (spalt-like transcription factor 4)
- sass6 (SAS-6 centriolar assembly protein)
- slc16a1b (solute carrier family 16 member 1b)
- slc16a3b (solute carrier family 16 member 3b)
- slc43a1a (solute carrier family 43 member 1a)
- smad5 (SMAD family member 5)
- smarca4a (SWI/SNF related BAF chromatin remodeling complex subunit ATPase 4a)
- smyd5 (SMYD family member 5)
- snai1a (snail family zinc finger 1a)
- snu13b (SNU13 homolog, small nuclear ribonucleoprotein b (U4/U6.U5))
- snw1 (SNW domain containing 1)
- sox11b (SRY-box transcription factor 11b)
- sox19a (SRY-box transcription factor 19a)
- sox3 (SRY-box transcription factor 3)
- sp5l (Sp5 transcription factor-like)
- ssrp1a (structure specific recognition protein 1a)
- stm (starmaker)
- tbp (TATA box binding protein)
- tbx16 (T-box transcription factor 16)
- tdgf1 (teratocarcinoma-derived growth factor 1)
- tjp3 (tight junction protein 3)
- tmprss4a (transmembrane serine protease 4a)
- tnpo2a (transportin 2a)
- tor1 (torsin family 1)
- ttk (ttk protein kinase)
- uhrf1 (ubiquitin-like with PHD and ring finger domains 1)
- unga (uracil DNA glycosylase a)
- utp25 (UTP25 small subunit processor component)
- vangl2 (VANGL planar cell polarity protein 2)
- vgll4l (vestigial like 4 like)
- vox (ventral homeobox)
- vrtn (vertebrae development associated)
- wdr18 (WD repeat domain 18)
- wee1 (WEE1 G2 checkpoint kinase)
- znf574 (zinc finger protein 574)
